Organism: Saccharomyces cerevisiae
Source: YeastEnrichr library PPI Hubs BioGRID 2018
Set type: interaction partners of the named gene

Genes (97):
ABP1, ADD37, AIM3, AKL1, ARB1, ARC40, ARP2, BEM2, BMH2, BNI1, BRE2, BUD4, CCR4, CDC13, CDC14, CDC15, CMD1, CMR2, DHH1, DPB11, DYN2, ECM10, ECM29, EDE1, END3,
ENT1, ENT2, FAP7, FKS1, FRT2, GLO3, GON7, GPH1, GPP1, GUS1, GYP6, HBT1, ISW1, LAS17, LFT1, LIP5, MET17, MET5, MPT5, MSN4, MST27, NAB2, NCL1, NUP188, OPY1,
PAB1, PAN1, PCM1, PEX13, PUF3, PWP1, RMD1, RNH70, RNT1, RPB10, RPL5, RPS25A, RSC30, SAC3, SAS10, SAW1, SBP1, SCD5, SEC2, SEC21, SFB3, SGV1, SHE3, SLA1, SLA2,
SLX5, STB2, SYM1, SYP1, TRK1, TSR1, UBP10, UBP5, UFO1, URN1, VAS1, VPS27, VRP1, YAP1801, YAP1802, YDR034C-C, YLR460C, YNL054W-A, YPL257W-A, YPR137C-A, YRA1, YSC84

Gene set: PRK1
